# Cerebral Cortical Atrophy

Organism: Homo sapiens
Source: Harmonizome dataset DisGeNET Gene-Disease Associations
Set type: disease
Association: gene-disease associations curated from genetic association studies
Measurement: genetic association by data aggregation from genome-wide association and other genetic association studies

Atrophy of the cortex of the cerebrum. (Human Phenotype Ontology, HP_0002120)

Genes (263):
TYROBP, PLPBP, TNFSF13B, SYNM, ALS2, XPC, RPS6KA3, PARN, DNAJC13, CNTNAP2, CDH23, ELN, KRAS, LMNB1, ADGRV1, DKC1, MAP2K2, PIGL, ARX, AP4S1, SMC1A, TUBGCP4, PIGV, MECP2, ALDH18A1,
XPA, CLIP2, SMC3, MT-CO2, HDAC8, TMEM70, PLK4, ZNHIT3, GABRD, SLC2A3, ERCC5, PLP1, CASK, GTF2I, MPDU1, FGFR1, SYP, ALG13, SHH, PIGN, SNCA, NOTCH3, CHMP2B, JPH3, ERCC2,
ATRX, PDXP, FMR1, PLAA, POLR3A, MT-ND1, MCIDAS, GUF1, APOE, GTF2H5, RHOBTB2, EIF4G1, FGG, GBA1, MARS2, CISD2, GTF2E2, SPG7, SLC9A6, B4GALNT1, HRAS, KCNAB2, GLYCTK, TBK1, ASPA,
BRAF, TRAPPC6B, MT-ND5, HTT, USH2A, AP4M1, OTUD6B, KMT2D, FYN, IARS2, TREM2, SLC39A4, SLC52A2, DOLK, CDKL5, BEST1, OCLN, TERT, POMT1, SLC39A8, SQSTM1, CNTNAP1, ABCA7, PYCR2, MPLKIP,
GRIA4, OPHN1, TRAPPC12, TINF2, TBC1D20, BCAP31, VPS13A, PEX7, AP4B1, PRDM16, VARS1, EXOSC8, RTEL1, BAZ1B, MTRR, NTNG1, SKI, DMD, RAB3GAP2, RMND1, KDM6A, EPG5, TBP, ASXL1, TBL2,
CXCL13, POMT2, ST3GAL5, SETBP1, MMACHC, PSEN2, PRNP, FRMPD4, DYRK1A, RAB3GAP1, TRRAP, PSEN1, KCNT1, TWNK, TMCO1, PCDH15, GNAQ, ERCC3, SLC13A5, MT-ND6, RNF125, RAP1A, CSF2, MT-ATP6, CAMTA1,
NDE1, AMPD2, B3GLCT, TRAPPC9, BDNF, CTDP1, RFT1, TBCD, STXBP1, MAPT, SPECC1L, MYO7A, MT-CO3, BRD2, CDC42, KLHL7, ERCC6, RFC2, USH1G, NIPBL, POGZ, KIF1A, UBE3A, PIGS, NDP,
CLCN4, PRDX5, GPKOW, MUC1, DDB2, ALDH7A1, TARDBP, MT-ND4, IKBKG, RERE, USH1C, ATXN2, DARS2, AP4E1, FKRP, FOXG1, NRXN1, CACNA1E, LIPT2, GABBR2, APP, CIB2, MVK, ATP13A2, BICD2,
LARGE1, PRDX1, LIMK1, TOMM40, HNF1B, PTHLH, SORL1, VPS13C, VPS35, CIZ1, AP1S2, NUS1, PRUNE1, GMPPB, DGUOK, PAFAH1B1, RAD21, KMT2E, SLC25A15, GIGYF2, SPG11, SLC35C1, ERCC4, ERCC1, ALB,
IGFBP2, GRN, PHACTR1, FA2H, WFS1, RAP1B, EMX2, PPP2R2B, PGAP1, WHRN, TUBGCP6, LAMC2, SLC52A3, MAP2K1, ACO2, SETD5, MMADHC, HSD17B10, YWHAE, GTF2IRD1, TRAK1, ACD, PIGA, SIX3, POLR3B,
MT-CO1, SNX14, CLP1, RAB18, PIK3R4, KMT2A, PDZD7, UBTF, NEXMIF, HIC1, GBA2, RNF113A, LRRK2

Link: https://www.disgenet.org/browser/0/1/0/C4551583
